# Gm25791

Organism: Mus musculus
Source: miEAA, NPInter mature

microRNAs (2):
- mmu-miR-1195
- mmu-miR-1949
